Organism: Danio rerio
Source: Alliance of Genome Resources disease annotations
Evidence codes: IEA electronic annotation

Associated genes (1):
- psen2 (presenilin 2): implicated via orthology, IEA based on PSEN2 (Hsa)

Disease: dilated cardiomyopathy 1V
A dilated cardiomyopathy that has material basis in mutation in the PSEN2 gene on chromosome 1q31-q42.
Identifier: DOID:0110427
Synonyms: CMD1V
Parent terms: is a autosomal dominant disease; is a dilated cardiomyopathy
